Pathway: Glutathione Metabolism
Species: Homo sapiens
Database: SMPDB, Enrichment Map gene sets
Identifier: SMP0000015

Genes (11):
- ANPEP (alanyl aminopeptidase, membrane)
- CASP7 (caspase 7)
- GCLC (glutamate-cysteine ligase catalytic subunit)
- GCLM (glutamate-cysteine ligase modifier subunit)
- GGCT (gamma-glutamylcyclotransferase)
- GGT6 (gamma-glutamyltransferase 6)
- GPX1 (glutathione peroxidase 1)
- GSR (glutathione-disulfide reductase)
- GSS (glutathione synthetase)
- GSTO2 (glutathione S-transferase omega 2)
- OPLAH (5-oxoprolinase, ATP-hydrolysing)
